Organism: Homo sapiens
Source: Gene Ontology annotations
Aspect: molecular function
Evidence codes: EXP inferred from experiment; IBA biological aspect of ancestor; IDA direct assay; IEA electronic annotation; IMP mutant phenotype; IPI physical interaction

Genes annotated directly (5):
- THRB: enables, IDA PMID:15466465
- ALDH1A3 (aldehyde dehydrogenase 1 family member A3): enables, IEA
- CRYM (crystallin mu): enables, IMP PMID:16740909; IDA PMID:9328354; IBA
- THRA: enables, IDA PMID:15466465; IPI with 3,3',5-triiodo-L-thyronine PMID:2879243; IDA PMID:8710870
- CTSH (cathepsin H): enables, IDA PMID:21217776

Complexes and other annotated entities (2):
- RXRalpha-TRbeta nuclear hormone receptor complex: enables, IPI PMID:26289479
- RXRalpha-TRalpha nuclear hormone receptor complex: enables, EXP PMID:22474364

GO term: thyroid hormone binding
Binding to thyroxine (T4) or triiodothyronine (T3), tyrosine-based hormones produced by the thyroid gland.
Identifier: GO:0070324
Parent terms: is a hormone binding
